Organism: Homo sapiens
Source: Harmonizome dataset WikiPathways Pathways 2024
Set type: pathway
Association: protein-pathway associations from curated pathways
Measurement: association by literature curation

Genes (27):
KIRREL1, CTNNB1, PRKAB1, CHD1L, GJA8, OCLN, FMO5, ACP6, BCL9, PRKAG1, TJP1, F11R, PRKAB2, PRKAG2, AMELX, NBPF12, GJA3, PYGO1, PRKAA1, PRKAG3, GJA1, TJP2, PRKAA2, PYGO2, GJA5,
TJP3, AFDN

Gene set: 1q21 1 copy number variation syndrome
Link: https://www.wikipathways.org/pathways/WP4905.html
